Organism: Sus scrofa
Source: Gene Ontology annotations
Aspect: biological process
Evidence codes: IBA biological aspect of ancestor; IEA electronic annotation; ISS sequence or structural similarity

Genes annotated directly (4):
- PPP1R10 (protein phosphatase 1 regulatory subunit 10): involved in, ISS; IEA
- CDK12 (cyclin dependent kinase 12): involved in, IBA; IEA
- CDK13 (cyclin dependent kinase 13): involved in, IBA; IEA
- ELL: involved in, IBA; IEA

Genes annotated directly: involved in, IEA (12):
CCNK, ZMYND8, SUPT5H, PWWP2B, CTNNB1, CCNT1, WDR82, BRD4, TOX4, LDB1, BTBD18, GTF2F1

Genes annotated directly: involved in, IBA (4):
- ELL2
- CDC73 (cell division cycle 73)
- A0A5G2QB68
- ELL3

GO term: positive regulation of transcription elongation by RNA polymerase II
Any process that activates or increases the frequency, rate or extent of transcription elongation, the extension of an RNA molecule after transcription initiation and promoter clearance by the addition of ribonucleotides, catalyzed by RNA polymerase II.
Identifier: GO:0032968
Synonyms: positive regulation of RNA elongation from RNA polymerase II promoter; positive regulation of transcription elongation from RNA polymerase II promoter
Parent terms: is a positive regulation of DNA-templated transcription, elongation; is a regulation of transcription elongation by RNA polymerase II; is a positive regulation of transcription by RNA polymerase II
Regulates: positively regulates transcription elongation by RNA polymerase II
